Organism: Homo sapiens
Source: Harmonizome dataset Pathway Commons Protein-Protein Interactions
Set type: interacting protein
Association: protein-protein associations from low-throughput or high-throughput protein-protein interaction data
Measurement: association by data aggregation

Genes (13):
FNTB, GAPDH, PPP1CC, UBC, SP1, FNTA, CDK5, ISG15, FERMT2, NPEPPS, ATP5F1B, TKFC, METAP2

Gene list: GBP1
guanylate binding protein 1, interferon-inducible. Guanylate binding protein expression is induced by interferon. Guanylate binding proteins are characterized by their ability to specifically bind guanine nucleotides (GMP, GDP, and GTP) and are distinguished from the GTP-binding proteins by the presence of 2 binding motifs rather than 3. [provided by RefSeq, Jul 2008] (NCBI Entrez Gene Database, 2633)
Link: http://www.ncbi.nlm.nih.gov/gene/2633
